microRNA set: GO0010832 negative regulation of myotube differentiation
Species: Rattus norvegicus
Database: miEAA, miRWalk GO mature

microRNAs (3):
rno-miR-145-5p, rno-miR-34a-5p, rno-miR-9a-5p
